# neuronal ceroid lipofuscinosis 6A

Organism: Xenopus laevis
Source: Alliance of Genome Resources disease annotations
Evidence codes: IEA electronic annotation

A neuronal ceroid lipofuscinosis that is characterized by progressive decline of neurologic function, including visual deterioration in most, cognitive impairment, loss of motor function, and seizures and has material basis in homozygous mutation in the CLN6 gene on chromosome 15q21-q23.

Associated genes (2):
- cln6.L (CLN6, transmembrane ER protein L homeolog): implicated via orthology, IEA based on CLN6 (Hsa)
- cln6.S (CLN6, transmembrane ER protein S homeolog): implicated via orthology, IEA based on CLN6 (Hsa)

Identifier: DOID:0110729
Synonyms: CLN6; CLN6A; neuronal ceroid lipofuscinosis 6; neuronal ceroid lipofuscinosis 6 variable age of onset
Parent terms: is a autosomal recessive disease; is a neuronal ceroid lipofuscinosis
